digestive system
Danio rerio, ZFIN single-gene phenotypes, by affected structure or process

Anatomical system that processes ingested substances.

Identifier: ZFA:0000339
Parent terms: is a anatomical system
Child terms with annotated genes: pharynx (481); gut (597); liver (553); gall bladder (30); mouth (59); pancreatic system (310); digestive system duct (68); hepatopancreatic ampulla (2); D cell (6)
Aspect: zebrafish anatomy
Further genes annotated only to more specific terms: 1365

Genes whose perturbation gives this phenotype (26):
- pdx1 (pancreatic and duodenal homeobox 1): (positional polarity) WT + MO1-pdx1 ZDB-PUB-010807-13
- rps19 (ribosomal protein S19): (position) WT + MO2-rps19 ZDB-PUB-080610-9
- rbm19 (RNA binding motif protein 19): (hypoplastic) rbm19<fw07g/fw07g> (TL) ZDB-PUB-030728-19
- mtor (mechanistic target of rapamycin kinase): (decreased amount) s854Tg + MO1-mtor ZDB-PUB-171219-3
- utp25 (UTP25 small subunit processor component): (hypoplastic) utp25<hi429Tg/hi429Tg> (AB) ZDB-PUB-170307-1
- dact2 (dishevelled binding antagonist of beta catenin 2): (cell population proliferation increased occurrence) dact2<yu31/yu31> (AB) ZDB-PUB-200128-11; (neoplastic) dact2<yu31/yu31> (AB) ZDB-PUB-200128-11
- insrb (insulin receptor b): (increased amount) insrb<ihb358/ihb358> ZDB-PUB-190108-21; (decreased amount) insrb<ihb358/ihb358> ZDB-PUB-190108-21
- camk2g1 (calcium/calmodulin dependent protein kinase II gamma 1): (centered) WT + MO1-camk2g1 ZDB-PUB-100719-59; (inverted) WT + MO1-camk2g1 ZDB-PUB-100719-59
- med12 (mediator complex subunit 12): (morphology) s854Tg + MO5-med12 ZDB-PUB-080414-12
- apoc2 (apolipoprotein C2): (lipid increased amount) WT + MO2-apoc2 ZDB-PUB-200810-30
- insra (insulin receptor a): (increased amount) insra<ihb357/ihb357> ZDB-PUB-190108-21; (decreased amount) insra<ihb357/ihb357> ZDB-PUB-190108-21
- camk2a (calcium/calmodulin dependent protein kinase II alpha): (inverted) WT + MO2-camk2a ZDB-PUB-100719-59; (centered) WT + MO2-camk2a ZDB-PUB-100719-59
- camk2b2 (calcium/calmodulin dependent protein kinase II beta 2): (centered) WT + MO2-camk2b2 ZDB-PUB-100719-59; (inverted) WT + MO2-camk2b2 ZDB-PUB-100719-59
- ciao3 (cytosolic iron-sulfur assembly component 3): (compound organ morphology) narfl<ihb379/ihb379> ZDB-PUB-191106-7; (compound organ morphology) narfl<ihb166/ihb166> ZDB-PUB-191106-7
- tbx16 (T-box transcription factor 16): (spatial pattern) AB + MO3-tbx16 ZDB-PUB-170629-1
- nr1h4 (nuclear receptor subfamily 1, group H, member 4): (decreased amount) nr1h4<rdu81/rdu81> ZDB-PUB-210728-13
- urb1 (URB1 ribosome biogenesis homolog): (cell population proliferation decreased process quality) urb1<cq31/cq31>; s854Tg ZDB-PUB-171219-3
- ercc2 (ERCC excision repair 2, TFIIH core complex helicase subunit): (decreased amount) ercc2<whu312/whu312> ZDB-PUB-220907-37
- raptor: (decreased amount) s854Tg + MO1-raptor ZDB-PUB-171219-3
- tbxta (T-box transcription factor Ta): (spatial pattern) AB + MO2-tbxta ZDB-PUB-170629-1
- rag1 (recombination activating 1): (increased amount) rag1<t26683/t26683> ZDB-PUB-190729-5; (decreased amount) rag1<t26683/t26683> ZDB-PUB-190729-5
- ppm1kb (protein phosphatase, Mg2+/Mn2+ dependent 1Kb): (malformed) AB + MO1-ppm1kb ZDB-PUB-070330-30
- flt4 (fms related receptor tyrosine kinase 4): (anatomical region edematous) flt4<um131/um131> ZDB-PUB-160914-3
- nr5a2 (nuclear receptor subfamily 5, group A, member 2): (cell population proliferation disrupted) nr5a2<ihb195/ihb195> ZDB-PUB-170624-12; (cell population proliferation disrupted) nr5a2<ihb193/ihb193> ZDB-PUB-170624-12; (G1/S transition of mitotic cell cycle delayed) nr5a2<ihb193/ihb193> ZDB-PUB-170624-12; 1 more
- vegfc (vascular endothelial growth factor c): (anatomical region edematous) vegfc<um18/um18> ZDB-PUB-160914-3
- pkd2 (polycystic kidney disease 2): (morphology) WT + MO6-pkd2 ZDB-PUB-080422-5
